translation release factor activity
Candida tropicalis MYA-3404, Gene Ontology annotations

Involved in catalyzing the release of a nascent polypeptide chain from a ribosome.

Identifier: GO:0003747
Parent terms: is a translation termination factor activity
Child terms with annotated genes: translation release factor activity, codon specific (2)
Aspect: molecular function
Evidence codes: IEA electronic annotation

Genes annotated directly: enables, IEA (5):
- SUP35 (translation termination factor GTPase eRF3)
- CTRG_04542 (uncharacterized protein)
- CTRG_00324 (uncharacterized protein)
- CTRG_04532 (uncharacterized protein)
- CTRG_01771 (uncharacterized protein)

Further genes annotated to more specific terms (1):
ERF1
